TNFSF8 (Homo sapiens): relations recorded in curated interaction databases

TNFSF8 interacts with ACAD10 (BioGRID) [PMID 33961781]; ACSL4 (BioGRID) [PMID 33961781]; ADGRE2 (BioGRID) [PMID 33961781]; ADGRE5 (IntAct/BioGRID) [PMID 28514442, 33961781]; ADGRF1 (BioGRID) [PMID 33961781]; ADGRG6 (BioGRID) [PMID 33961781]; AGPAT5 (BioGRID) [PMID 33961781]; AHCTF1 (BioGRID) [PMID 33961781]; ALG5 (BioGRID) [PMID 33961781]; ANG (HPRD) [PMID 11751393]; ANTXR1 (BioGRID) [PMID 33961781]; AP5S1 (BioGRID) [PMID 33961781]; ARL8B (BioGRID) [PMID 33961781]; ARRB2 (IntAct/BioGRID) [PMID 28514442, 33961781]; ASMTL (BioGRID) [PMID 33961781]; ATP1A3 (BioGRID) [PMID 33961781]; ATP2A3 (BioGRID) [PMID 33961781]; ATR (IntAct/BioGRID) [PMID 28514442, 33961781]; BMP10 (IntAct/BioGRID) [PMID 32296183]; BMP4 (BioGRID) [PMID 33961781]; C1QL4 (BioGRID) [PMID 33961781]; C2CD2 (BioGRID) [PMID 33961781]; C3orf52 (BioGRID) [PMID 33961781]; CADM4 (BioGRID) [PMID 33961781]; CBR4 (BioGRID) [PMID 33961781].
TNFSF8 interacts with CDON (IntAct/BioGRID) [PMID 28514442, 33961781]; CDS2 (BioGRID) [PMID 33961781]; CLN6 (BioGRID) [PMID 33961781]; CMTM6 (BioGRID) [PMID 33961781]; CNIH4 (BioGRID) [PMID 33961781]; CNNM2 (BioGRID) [PMID 33961781]; CNNM3 (BioGRID) [PMID 33961781]; COMMD3 (IntAct/BioGRID) [PMID 28514442, 33961781]; CXCL9 (IntAct/BioGRID) [PMID 32296183]; CYB5D2 (IntAct/BioGRID) [PMID 28514442, 33961781]; CYP2S1 (IntAct/BioGRID) [PMID 28514442, 33961781]; DAG1 (IntAct/BioGRID) [PMID 28514442, 33961781]; DCBLD1 (IntAct/BioGRID) [PMID 28514442, 33961781]; DDR1 (BioGRID) [PMID 33961781]; DERL2 (BioGRID) [PMID 33961781]; DHRS13 (IntAct/BioGRID) [PMID 28514442, 33961781]; EARS2 (BioGRID) [PMID 33961781]; EFNB1 (IntAct/BioGRID) [PMID 28514442, 33961781]; EFNB3 (IntAct/BioGRID) [PMID 28514442, 33961781]; EPHA1 (BioGRID) [PMID 33961781]; F3 (BioGRID) [PMID 33961781]; F5 (IntAct/BioGRID) [PMID 28514442, 33961781]; FGFRL1 (IntAct/BioGRID) [PMID 28514442, 33961781]; FIBCD1 (BioGRID) [PMID 33961781]; GATB (IntAct/BioGRID) [PMID 28514442, 33961781].
TNFSF8 interacts with GDAP1 (BioGRID) [PMID 33961781]; GPRC5C (BioGRID) [PMID 33961781]; GPX8 (BioGRID) [PMID 33961781]; HBA1 (IntAct/BioGRID) [PMID 28514442, 33961781]; HBA2 (IntAct/BioGRID) [PMID 28514442, 33961781]; HBD (IntAct/BioGRID) [PMID 28514442, 33961781]; HDHD5 (BioGRID) [PMID 33961781]; HS3ST1 (BioGRID) [PMID 33961781]; HSD17B12 (BioGRID) [PMID 33961781]; HTRA3 (BioGRID) [PMID 33961781]; INTS7 (BioGRID) [PMID 33961781]; IPO8 (BioGRID) [PMID 33961781]; ITFG1 (BioGRID) [PMID 33961781]; ITM2B (BioGRID) [PMID 33961781]; ITM2C (BioGRID) [PMID 33961781]; KCNN4 (BioGRID) [PMID 33961781]; KDELR2 (BioGRID) [PMID 33961781]; L2HGDH (BioGRID) [PMID 33961781]; LGALS8 (BioGRID) [PMID 33961781]; LMAN2L (BioGRID) [PMID 33961781]; LPAR2 (BioGRID) [PMID 33961781]; LPCAT2 (BioGRID) [PMID 33961781]; LPCAT4 (BioGRID) [PMID 33961781]; LRFN1 (BioGRID) [PMID 33961781]; LRRC24 (BioGRID) [PMID 33961781].
TNFSF8 interacts with MAN1B1 (BioGRID) [PMID 33961781]; MCM7 (BioGRID) [PMID 33961781]; MFSD8 (IntAct/BioGRID) [PMID 28514442, 33961781]; MICA (BioGRID) [PMID 33961781]; MICB (BioGRID) [PMID 33961781]; MON2 (BioGRID) [PMID 33961781]; MPDU1 (BioGRID) [PMID 33961781]; MTOR (BioGRID) [PMID 33961781]; NECTIN2 (BioGRID) [PMID 33961781]; NEK3 (IntAct/BioGRID) [PMID 28514442, 33961781]; NLRX1 (BioGRID) [PMID 33961781]; NME4 (IntAct/BioGRID) [PMID 28514442]; NMU (BioGRID) [PMID 33961781]; NT5E (BioGRID) [PMID 33961781]; OCLN (IntAct/BioGRID) [PMID 28514442, 33961781]; OXA1L (BioGRID) [PMID 33961781]; PDGFRL (BioGRID) [PMID 33961781]; PGM3 (BioGRID) [PMID 33961781]; PODXL2 (IntAct/BioGRID) [PMID 28514442, 33961781]; PRKD2 (BioGRID) [PMID 33961781]; PTCD2 (BioGRID) [PMID 33961781]; PTPN2 (IntAct/BioGRID) [PMID 28514442, 33961781]; PTPRS (IntAct/BioGRID) [PMID 28514442, 33961781]; PVR (BioGRID) [PMID 33961781]; RAB39B (IntAct/BioGRID) [PMID 28514442, 33961781].
TNFSF8 interacts with RARS2 (BioGRID) [PMID 33961781]; RFC3 (BioGRID) [PMID 33961781]; RHOBTB3 (BioGRID) [PMID 33961781]; RPTOR (BioGRID) [PMID 33961781]; RYK (IntAct/BioGRID) [PMID 28514442, 33961781]; SCD5 (BioGRID) [PMID 33961781]; SEMA4C (IntAct/BioGRID) [PMID 28514442, 33961781]; SFXN2 (BioGRID) [PMID 33961781]; SFXN3 (BioGRID) [PMID 33961781]; SFXN4 (BioGRID) [PMID 33961781]; SLC22A18 (BioGRID) [PMID 33961781]; SLC25A19 (BioGRID) [PMID 33961781]; SLC25A29 (BioGRID) [PMID 33961781]; SLC25A4 (BioGRID) [PMID 33961781]; SLC25A40 (BioGRID) [PMID 33961781]; SLC25A6 (BioGRID) [PMID 33961781]; SLC26A6 (IntAct/BioGRID) [PMID 28514442]; SLC30A9 (BioGRID) [PMID 33961781]; SLC39A3 (IntAct/BioGRID) [PMID 28514442, 33961781]; SLC7A11 (BioGRID) [PMID 33961781]; SMOC1 (IntAct/BioGRID) [PMID 28514442]; SPNS1 (BioGRID) [PMID 33961781]; SRR (BioGRID) [PMID 33961781]; STARD13 (BIND) [PMID 14697242]; STARD3NL (BioGRID) [PMID 33961781].
TNFSF8 interacts with SURF1 (BioGRID) [PMID 33961781]; TAF1 (BIND) [PMID 12808131]; TAMM41 (IntAct/BioGRID) [PMID 28514442, 33961781]; TBRG4 (BioGRID) [PMID 33961781]; TGFBR1 (BioGRID) [PMID 33961781]; TIMMDC1 (BioGRID) [PMID 33961781]; TMEM59L (BioGRID) [PMID 33961781]; TMEM9 (BioGRID) [PMID 33961781]; TNFRSF8 (DIP/BioGRID/HPRD) [PMID 10768840, 11754357]; TNFSF9 (IntAct/BioGRID) [PMID 28514442, 33961781]; TOR1B (IntAct/BioGRID) [PMID 28514442, 33961781]; TUBA1A (BioGRID) [PMID 33961781]; UBE3C (BioGRID) [PMID 33961781]; UCK2 (BioGRID) [PMID 33961781]; ULBP1 (IntAct/BioGRID) [PMID 28514442, 33961781]; ULBP2 (IntAct/BioGRID) [PMID 28514442, 33961781]; ULBP3 (IntAct/BioGRID) [PMID 28514442, 33961781]; VPS51 (BioGRID) [PMID 33961781].